# SG_7 iModulon

Organism: Synechococcus elongatus PCC 7942
Source: iModulonDB, dataset elprecise300
Method: independent component analysis of an RNA expression compendium
Expression variance explained: 0.18%

Member genes:
- Synpcc7942_1097
- Synpcc7942_1539
- Synpcc7942_2319
- Synpcc7942_B2657

Category: single_gene
